Organism: Homo sapiens
Source: Harmonizome dataset GeneRIF Biological Term Annotations
Set type: biological term
Association: gene-biological term associations from literature-supported statements describing functions of genes
Measurement: association by literature curation

Genes (78):
ABCA1 ACE ACOX2 ACP5 ADIPOQ AGER AHSG ANGPT1 APOA2 APOA5 APOE APOL1 AR BACE1 BDNF BGLAP BRCA2 CBS CD40LG CFH CKM COMT CRP CUBN DDAH2
ESR1 ESR2 F13A1 F5 FGA FGB FGF23 FGG FTO GGH GGT1 GJA5 GNB3 GSTM2 HBA1 HFE IL10 IL18 IL6 INS KLKB1 LPA MIR1-1 MMP2 MPO
MTHFR NAMPT NEDD4L NOS3 NPPB NPY PLA2G7 PLAUR PON1 PRDX4 PTGS1 PTX3 RBP4 SELE SERPINE1 SHMT1 SLC27A6 TGFBR1 TIMP2 TLR2 TLR4 TNF TNFRSF11B TNFSF11 TTN
VDR VKORC1 VWF

Gene set: cvd
A body system disease which occurs in the blood, heart, blood vessels or the lymphatic system that passes nutrients (such as amino acids and electrolytes), gases, hormones, blood cells or lymph to and from cells in the body to help fight diseases and help stabilize body temperature and pH to maintain homeostasis.. A non-neoplastic or neoplastic disorder affecting the heart or the vessels (arteries, veins and lymph vessels). Representative examples of non-neoplastic cardiovascular disorders are endocarditis and hypertension. Representative examples of neoplastic cardiovascular disorders are endocardial myxoma and angiosarcoma. -- 2003|Pathological conditions involving the CARDIOVASCULAR SYSTEM including the HEART; the BLOOD VESSELS; or the PERICARDIUM.|A non-neoplastic or neoplastic disorder affecting the heart or the vessels (arteries, veins and lymph vessels). Representative examples of non-neoplastic cardiovascular disorders are endocarditis and hypertension. Representative examples of neoplastic cardiovascular disorders are endocardial myxoma and angiosarcoma. (Experimental Factor Ontology, EFO_0000319)
